proton-transporting ATP synthase activity, rotational mechanism
Pseudomonas aeruginosa PAO1, Gene Ontology annotations

Enables the synthesis of ATP from ADP and phosphate by the transfer of protons from one side of a membrane to the other by a rotational mechanism driven by a gradient according to the reaction: ADP + phosphate + 5 H+(out) => ATP + H2O + 4 H+(in).

Identifier: GO:0046933
Synonyms: hydrogen ion transporting ATP synthase activity, rotational mechanism
Parent terms: is a proton channel activity; is a ligase activity
Aspect: molecular function
Evidence codes: IBA biological aspect of ancestor; IEA electronic annotation; ISS sequence or structural similarity

Genes annotated directly (6):
- atpB (ATP synthase subunit A): enables, IBA; IEA
- atpC (ATP synthase subunit epsilon): contributes to, IBA | enables, IEA; ISS PMID:6238948
- atpE (ATP synthase subunit C): enables, IEA
- atpF (ATP synthase subunit B): enables, IEA
- fliI (flagellum-specific ATP synthase): contributes to, IBA
- PA1697 (type III secretion system ATPase): contributes to, IBA

Genes annotated directly: contributes to, IBA | enables, IEA (4):
atpD atpA atpG atpH
